GO term: positive regulation of cell proliferation in bone marrow
Species: Homo sapiens
Database: Gene Ontology annotations
Description: A process that activates or increases the frequency, rate or extent of cell proliferation in the bone marrow.
Identifier: GO:0071864
Synonyms: positive regulation of bone marrow cell proliferation; up regulation of cell proliferation in bone marrow; up-regulation of cell proliferation in bone marrow; upregulation of cell proliferation in bone marrow
Parent terms: is a positive regulation of cell population proliferation; is a regulation of cell proliferation in bone marrow
Regulates: positively regulates cell proliferation in bone marrow
Child terms with annotated genes: fibroblast growth factor receptor signaling pathway involved in positive regulation of cell proliferation in bone marrow (1)
Aspect: biological process
Evidence codes: IGI genetic interaction; IMP mutant phenotype; ISS sequence or structural similarity

Genes annotated directly (4):
- HMGA2 (high mobility group AT-hook 2): involved in, ISS
- SHC1 (SHC adaptor protein 1): involved in, IGI with RNAcentral:URS000059311D_9606 (results in division of mononuclear cell of bone marrow) PMID:24177325
- LEF1 (lymphoid enhancer binding factor 1): involved in, IMP PMID:17063141
- MIR27B (microRNA 27b): involved in, IMP (results in division of mononuclear cell of bone marrow) PMID:24177325

Further genes annotated to more specific terms (1):
FGFR2
